# E2F7 (E2F transcription factor 7)

Organism: Homo sapiens
Source: ChEA3, ReMap ChIP-seq library
Content: genes near the strongest ChIP-seq peaks of the factor, merged over experiments

Putative targets (1446):
THBS1, SLC38A2, COL1A1, MIR29B1, MIR29A, ZNF469, NEAT1, HOXB4, MIR10A, ZFPM1, MALAT1, IRS1, MIR222HG, MIR21, CCN1, MIR222, MIR221, HOXB5, RNU6-450P, TILAM, DDAH1, VIM-AS1, COL1A2, ADAMTSL4-AS1, VIM,
MCL1, MIR612, HOXB-AS2, RN7SL600P, AHNAK, SGCA, RN7SL473P, SERPINE1, MIR6787, FN1, CCND1, CCDC85B, KLF6, RGMB-AS1, FOSL1, FIBP, SWINGN, EEF1A1, RGMB, HOXB3, HOXB6, HOXB-AS3, JUN, SLC16A3, MAP1A,
IRF2BPL, JUN-DT, TP53BP1, MIR23A, MIR27A, FBXL18, ZFP36L1, MIR24-2, MIR1469, CCN2, DUSP1, MIR661, ADAMTS1, HOXB2, SCYL1, NR2F2-AS1, CTSW, MIR5189, TSC22D2, EGR1, LINC02288, NABP1, IER2, STX10, CBX3,
HMGA2, HNRNPA2B1, HOXB-AS1, FLNA, NR2F2, MIR5188, EMD, GAPDH, UBC, NANOS3, LINC00513, EFEMP2, PHLDA1, MIR4257, MIDN, CIRBP, CCDC57, AMPD3, TNRC18, CHD2, HOXB8, ADM, C11orf68, RPL10, DRAP1,
MIR3188, MIR3175, JUND, RNU6-927P, AP1S1, F3, JUNB, ADAMTSL4, MIR125B1, CCDC9, DUSP6, DDX5, MIR5684, PPP1R15A, NR1D1, SRRM2-AS1, SRRM2, ATP5F1D, MIR4492, ZFP36, MIR4530, ACTB, CEP95, BBC3, PLEKHG2,
CD68, THOC6, SNORA67, CLDN6, SNORD10, FOXF1, HCFC1R1, SLC35G6, ZNF629, SNORA48, CSNK1D, MPDU1, SETD5, PPP1R9B, FENDRR, THUMPD3-AS1, IRF2BP2, TNFRSF12A, ZBTB4, POLR2A, TRDMT1, FOS, ATF4, EIF4A1, CHASERR,
MIR493, PLEKHA4, FTL, NAB2, NEMP1, SNORA70, CBARP, IQCN, CIRBP-AS1, SOX15, CLDN9, PRDX2, MIR4653, MIR3190, TRNP1, RN7SL619P, UPK2, BLID, PDGFRA, MIR6747, MIR5047, BCL9L, LINC00678, CITED2, SNORA31,
ELOB, LTO1, MIR3064, SBF2, ZNF784, KLF9, RPS19BP1, RAD23B, MIR6827, MIR181C, IFFO1, SOCS3, CFAP119, SNORA73B, MIR337, MIR181D, TPM2, TENT5B, TPT1-AS1, ZFAND5, TPT1, SNORA73A, SPARC, HOXB1, HOXA-AS3,
LINC00452, DVL2, HOXA4, RNF40, PHF23, DBN1, MSL1, SNORA4, SNORA63, PDLIM7, SNORA81, MIR1248, SNHG3, RCC1, CYB5D1, MIR100, TMEM88, PLD4, AXL, SNORD2, SALRNA2, RNASEH2A, SOX12, GABARAP, TRIM56,
MIR589, CIC, MYL6, LINC01220, LRCH4, MAT2A, EIF4A2, CLMAT3, BAX, CCDC80, MIR6892, RHOF, FBXO24, CD44-AS1, ZYX, CFL1, RNU7-151P, ARHGEF39, KDM6B, INAFM1, AP4M1, LINC01089, FSCN1, CPA1, PER1,
MIRLET7A2, FAM174C, MYL6B, MCM7, SETD1B, NOP53, ZFP36L2, MIR770, LINC01004, KMT2E, RN7SL827P, KMT2E-AS1, LINC01126, STC2, ZNF865, MIR106B, MIR93, RN7SL236P, MIR25, MED29, MBD6, DDIT3, HOXA-AS2, PAF1, POLG2,
MIR324, HNRNPL, MIR6501, C8orf58, CA9, LGALS1, FRMD8, IER5, MIR616, RN7SL688P, FIZ1, PPRC1, COPS6, ZNF580, FLAD1, SENP3-EIF4A1, GART, INKA2-AS1, PFN1, CCAR2, LENEP, ZNF687, MIR431, ZNF524, SON,
ENO3, MIR4258, ZNF581, MYH9, MIR6883, CKS1B, SHC1, SERPINH1, DLG4, DDX20, RNU6-26P, ERF, ZBTB7B, SREBF1, RN7SL22P, VAMP2, MIR433, AMOTL2, SIX5, BICDL2, NOL12, SENP3, LINC00454, BCL3, EXT1,
ZCCHC3, IGF2BP3, ACADVL, DM1-AS, MIR127, ELP5, TBX2-AS1, NR2F1, PGS1, PCOLCE, LINC02875, UHRF1, ZNF3, ITGB1-DT, LINC00184, ARRDC5, VGF, NR2F1-AS1, GAS6-AS1, SCARNA10, TBX2, LDB1, CTDNEP1, TBX3, PCOLCE-AS1,
PLK2, HOXA2, MIR432, RN7SL385P, MIR136, EHD2, RTL1, LSM4, FTH1, SPAG7, SAP25, TRAPPC3, MIR6758, MAP7D1, GREP1, SLC25A11, PTMA, HEXIM1, MIR8085, RFC4, RNF167, H3C2, HMOX1, MIR6864, H2AC4,
PTX3, ANXA2, HNRNPK, RMI1, MIR6865, MIEF1, H4C2, CDKN1A, H2BC3, TULP2, SLC1A5, HNRNPDL, MUS81, TNFSF13, ENOPH1, H3C3, MIR1244-1, COL12A1, BICRAL, MIR33B, RN7SKP232, PRSS33, MIR6777, ACTG1, PANDAR,
DNAJB2, TBCC, CCDC106, RN7SL444P, PDLIM2, MIR6738, REEP2, NOLC1, SLC25A45, DOK3, MIR645, LINC01816, DMPK, HOXA5, CPA5, NUCB1, SNORD118, H4C1, TUBA4A, SCARB1, S100A6, ZNF608, HNRNPA1, SNORA52, PNPLA2,
CRACR2B, CD151, CBX5, PIDD1, RPLP2, TAFAZZIN, MCM5, MIR4647, CHD3, TBL1XR1, H1-2, MIR130A, NAA38, RXFP4, WEE1, H3C1, BEST1, LASP1, H2BC4, H2AC6, HSPA8, BTBD19, RFC2, CLP1, GASAL1,
SENP1, RNU6-1105P, GADD45A, CCDC9B, HSP90AB1, HEXIM2, MIR6852, YPEL4, MOSPD3, CXCR5, MIR4738, DYNLT4, MIR4322, IGF2BP1, DNASE1L1, UNK, GGCX, S100A5, VAMP8, MIR4316, EPPK1, S1PR2, DNMT1, C20orf96, ARID1A,
FOXL1, PFKM, PYGO2, SLC35B2, TMEM107, NDST1, NDST1-AS1, H3-3B, RPS16, SERTAD3, MXI1, TRIM8, HOXB9, SNORD14C, TICAM1, PHLDA3, FBRS, PHKG2, PRR14, RPS11, SNORD23, SUPT5H, DUSP5, SNORD14D, PHGR1,
OGA, KCNIP2-AS1, SNORD35B, LINC00963, SNORD35A, MBNL1-AS1, SNORD14E, POLR2L, SNORD34, TSPAN4, CHRNB1, FSCN2, SNORD33, MIR6730, NOP2, BDKRB1, PKMYT1, MIR1302-5, SNORD32A, LINC01303, H1-1, MIR4444-1, HNRNPA3, MIR150, HNRNPD,
CPT1C, GSK3A, MIR5088, ADM5, ALDOA, PBLD, PLK3, COTL1, HDAC5, MIR153-1, SHBG, H4C9, MIR7-1, DISP2, LRP1, EPHA1-AS1, HNRNPH3, ESYT1, MTHFSD, RNU5E-6P, ZC3H10, MEF2D, CLIP3, ALKBH6, TNFRSF6B,
RPL13A, HOXA1, RNU6ATAC18P, DDX41, AP4B1, ZCWPW1, DCLRE1B, SYNCRIP, MEPCE, CDC25C, S100A3, STAG2, CCDC97, RN7SKP16, NFIC, INPPL1, FOSB, GP1BA, DAPK3, HOTAIRM1, ARHGEF17, CNPY4, H2BC12, PRMT1, PTP4A2,
FXR2, CTDSP1, S100A4, FCGRT, MMP25, MEIS1-AS2, GRN, TAF6, H2AC12, SNORD83A, SERTAD1, SNORD43, EPHA1, CREB3L1, FHL3, ACTN1, MIR3154, MIR199B, RN7SL390P, RNA5SP392, MIR3143, SNORD83B, ACTN1-DT, SALRNA3, EFNA2,
PLCD3, EHD1, RPL3, LINC02354, ANGPTL4, PPP1R35, HSPA5, UTP11, CTSD, RAB44, IL18BP, LINC02489, ACBD4, MNT, NUAK2, TPM1-AS, TRIOBP, ZNF615, RPL41, ERCC1, CCDC107, CLCF1, GALK1, MIR26B, GPR162,
TUBA1C, IGFBP5, PDXP, ECH1, H2AC11, H2BC11, PLAU, SREK1, TUBA1A, MIR619, H1-6, STAT6, PCBP1-AS1, MARCHF9, RN7SL126P, MIR192, BCL6, MIR194-2, RHBDD1, RN7SKP239, FOXC2-AS1, CLDN7, SGIP1, RDH5, PNRC1,
USP22, CREB3L2, ITGA3, GTF2I, NAGLU, AKR1D1, VASP, FOXC2, DYRK1A, TRA2B, INAFM2, DMWD, CDK4, USP9X, MIRLET7I, LINC01465, HNRNPUL1, POLD4, ARID3A, CD63, ZNF367, MEG8, PPM1N, ARRDC3-AS1, BAG3,
H4C3, TPM1, BMF-AS1, MEIS1-AS3, MEIS1, TLCD3B, MIR194-2HG, NEK8, TMEM184A, MIR3605, KHDC4, ADNP, ADNP-AS1, RN7SKP150, ITGA7, BLOC1S1, ZBTB37, HOXB-AS4, FOXO3, LINC01730, MIR4803, RTN2, KLF16, FAM131B, HNRNPU,
MRGPRF, PIM3, SLC25A22, AGRN, ARRDC3, EEF1G, HOXA6, GYS1, MIR6821, FAM53C, AGAP2, SNORD4B, TLCD1, INHA, GAS5, SNORD42A, CASC3, RUVBL2, MIR6779, MIR3960, SNORD37, RNU6-301P, MRGPRF-AS1, RAI1, CDK9,
BHLHE40-AS1, NFKBIE, PPP4C, EIF1, MIR143, GAS5-AS1, ZNF649, SNORD4A, FAM171A2, PIM1, MIDEAS, MRPL24, TMSB4X, PANO1, BHLHE40, RINL, MIR145, SYNC, C12orf57, PRCC, P3H3, NUTF2, RNU7-1, SMURF2, UPF2,
SEMA4A, COL16A1, GIP, SYNE4, RN7SL752P, TNS2, SMCR2, CENPT, CHMP2A, RNU6-491P, SRSF10, PRR19, CDC42BPG, RPL26, EMILIN1, KRABD2, RNA5SP200, KPNB1, SNORD42B, FOLR2, THAP8, PRR7-AS1, PPP1R14B, OLMALINC, CCIN,
OBSL1, WDR62, FGF5, SBNO1, MIR8072, CALM2, OR7E47P, RN7SL513P, NES, HES7, SSBP4, RPL23A, HDAC7, ARF4-AS1, ATG101, MAGI2-AS3, SLC20A2, ZNF614, TNFSF12-TNFSF13, EEF2, TNFRSF1A, PTPRN, MPG, MAGI2, RNU6-510P,
FGF11, UBE2M, MZF1-AS1, MIR6750, ARF4, PTPN6, TNFSF12, RAB34, DSTN, H4C4, PBXIP1, RHBDF1, RDH10-AS1, CAMTA2, C10orf55, ITGB7, CRIP1, SMIM19, MIR637, SMAD7, PLCB3, BFSP1, SNORA3C, MIR8056, CTDSP2,
ZNF384, EIF4B, SF3A3, KHK, PEX39, ST3GAL2, TYMP, HSD17B1, S100A2, CLIP2, SKIL, PAMR1, ZSCAN30, DDIT4-AS1, PLIN3, RNU6-416P, GPBP1, MIR6807, SMC3, IRF3, ATF1, LINC01270, SCO2, LRIG1, PAFAH1B3,
PRR7, ARF3, DDIT4, MIR4747, YTHDF2, MIR6835, MGAT4B, HOXA3, RNU6-131P, AHNAK2, RNU7-143P, MARCHF7, HFE, EPHB4, PTBP2, RNF26, MSL2, RFC1, HMGA1, IFITM10, ISYNA1, TSPAN31, ANP32B, MBLAC1, MYL9,
SLC12A9, BCL2L12, TOB1-AS1, CD27-AS1, PCBP1, TAPBPL, TEDC1, KNSTRN, SNORD112, SRGAP3, SCAF8, SQSTM1, CIMAP1B, C9, THAP11, BEST2, TBL1X, MRPS23, H3C4, MIR92B, MTX1, C5AR1, ZNF48, MIR5010, RN7SL391P,
ZGPAT, VDAC2, PTCH1, TUBA4B, MID1IP1-AS1, THUMPD3, THBS3, ITGA5, MIRLET7A1, DHRS3, MIR99B, SH2D3C, SMARCC2, SPRED3, MIRLET7E, RIBC1, SMC1A, RNU6-1243P, LMNA, SMAD3, MIR6749, SEPTIN1, GGN, TGFBI, FPGS,
MIRLET7F1, TOB1, SRF, E2F2, MRC2, PDE5A, SPACDR, FKBP2, BCL2L1, SSC5D, KDM4A, EXOC3L4, THAP4, ARFRP1, CSAD, ZNF613, TMEM265, TUBB4B, PRRC2B, LINC00677, KDM3B, C1QTNF5, MIR125A, ZNF740, RNU6-1324P,
SPACA6, MUC1, ATXN1, CBLC, H2AC7, LINC02017, XPO1, ATG4B, SMIM29, FJX1, SPACA6-AS1, RNU6ATAC27P, KCNIP2, ZNF350, H2BC7, ARHGAP9, PSMD4, TNFAIP2, ABALON, UNG, TAGLN2, FLT3LG, H1-4, GTPBP4, BAHCC1,
RN7SL750P, H2BC5, SRSF1, OST4, MIR5191, CAMK2N1, PHLDB2, UBE2J2, LINC02004, SDC4, E2F3, CARD10, MEX3A, FAM187A, ZNF771, EFTUD2, TRIM62, NAT14, SLC25A39, MYL11, SSH1, TRIP6, CD27, GLI2, JADE1,
ATG2A, NFE2, DLGAP4-AS1, TBC1D10B, MID1IP1, MIR6505, SPRY2, RN7SL336P, TGIF2, TMEM151B, COPZ1, PAQR4, PPP2R5B, MARCHF6, LASP1NB, FZD2, DNAAF19, LINC01786, TAX1BP3, CEP295NL, TK1, CRIP2, MFRP, MIR6875, AFMID,
HIPK1, DHDH, TMEM200B, EMC6, GAS6, TMEM102, AKIRIN2, ARID3B, HIPK1-AS1, NRSN2, GAS6-DT, GSE1, GAPLINC, CEND1, ZFAND3, H4C5, CIMIP2A, U2AF2, TRIM28, PROCA1, MIRLET7D, RN7SL380P, CD4, MAFK, RN7SKP69,
MB, MIR4638, PTMS, TGIF2-RAB5IF, PMAIP1, PI4KB, TSC22D4, CARHSP1, TRIM41, HBP1, EVA1B, RNU2-4P, TRAF4, RHOC, H2AC21, BOLA1, RASA3, RN7SL525P, MYO18A, ABHD14A, DCBLD2, TMEM250, TRABD2A, PSMG3-AS1, INHBE,
CTBP1-AS, TMSB10, SPON2, MIR5702, SNORD96A, ARHGDIA, GPC1, NAA50, DAO, FAT4, ATP6V1A, KMT5A, H2AC20, ALKBH2, CD2BP2, FAM174B, NYAP1, TM4SF1-AS1, MIR6088, TM4SF1, RPS14, NOTCH1, MLF2, SNORD95, RNU6-23P,
JMJD8, BRWD1-AS2, TPM4, CAVIN1, PSMD8, H2BC21, MIR4740, ALOXE3, QNG1, TMEM230, ZNF579, NALT1, MIR4674, GPR3, FKBP10, BEST4, P3H4, HROB, MIR4673, SPC24, COL6A3, MAP2K3, AP5S1, DCTN2, B4GALNT4,
C1R, RNU6-433P, PXN, RASA3-IT1, SWI5, GLB1L, STK16, SH3PXD2A-AS1, LINC00910, ACTG2, MAPK1IP1L, KISS1R, LIF-AS1, BAZ1B, SEPTIN2, PSMG3, LINC01629, CLCNKA, ZBTB2, EPHA2, RBM4, UGP2, COL8A2, MIR6757, MTSS2,
IDI1, H2BC6, WDR37, DDX17, ARSJ, RAB8A, SCNN1D, CTRB1, LINC00173, MAP3K6, GOLGA2, PIP4P2, SLC12A9-AS1, PCNA, STUB1, DCUN1D3, BRWD1-AS1, ERI2, MBD5, NFYC, CDS2, RNF213, MIR30A, GPR137, EWSR1,
MXRA7, SIRT5, CD164L2, BMF, CDCA7, BANP, RHBDD3, HSPB7, RN7SL499P, MFNG, ERBIN, NACC1, OGG1, SLC35E4, NFYC-AS1, LYRM1, IL34, BRD3OS, PIANP, CTDSPL2, LINC01154, CTF1, FBXL20, MCM4, PRKDC,
SLC11A1, ESRP2, WDR24, ORC4, ENO1-AS1, MTCH1, FICD, HDLBP, ATN1, UBE2R2, FCN3, N4BP2, LINC01787, NRSN2-AS1, WDR76, PCBP4, SOCS2-AS1, STPG3, ARRB1, MDM4, CPEB2, COPS7A, LINC01855, IL1R1, CDT1,
SIT1, KBTBD4, CPEB2-DT, SRARP, ADAM9, ENO1, TM2D2, BAZ2B, MT2A, DHTKD1, TMEM205, RAB3D, CCDC159, PLPPR2, MIR5787, ZNF503, UBE2R2-AS1, SRRT, LINC01971, MIR3193, OLFML3, ZNF503-AS2, BCL7C, SH2B1, CASP9,
ZFAND6, SOCS2, ID1, MFAP1, RN7SL34P, APOL6, LAG3, MIR6728, TUFM, MMS22L, TMEM222, RNU6-48P, DNAJC16, TPRA1, MCM2, MAGI1, THY1, GNB3, NDRG2, ZNF467, CDK12, RNF138, CDC25B, REEP4, COASY,
RNA5SP185, SPSB1, CENPB, MED24, CAPN2, ARHGEF40, NFE2L1, ABHD14A-ACY1, LINC01013, NEGR1, PRX, BCAR1, SELPLG, VEZF1, RPL7L1, TPX2, MIR4711, FBXL16, ISG20L2, MIR762, ZDHHC5, MMP14, NONO, MCOLN1, RN7SL704P,
MYOZ3, CUL9, ZSWIM4, CARMN, TRMT1, ZBTB35, RNU5E-10P, GLI1, HERC4, METTL25B, SNORD50B, RNU6-781P, GNAI2, GDF11, RNU7-29P, GTPBP2, MAD2L1BP, LINC01843, RPL23, RNY4P36, FAM89B, ZNF292, BEX3, RHBDL1, PIP5KL1,
CNN2, RBM14, RBM14-RBM4, DUSP10, GLIPR2, YARS1, DPM1, SNORA80C, KRT80, SCARNA21, STPG3-AS1, ST6GALNAC4, ID3, AGFG2, ZBTB45, JUP, RNU2-61P, ZNRD2, ZNRD2-DT, MOCS3, DLGAP1-AS2, CHEK1, PLXND1, CDC42EP1, ZNF628,
KREMEN2, PLEC, RACK1, CSRNP1, BRPF1, FANCE, MRPL4, RN7SKP193, ZBTB25, REXO1, S100PBP, HSD17B10, ZSWIM6, CYP27B1, RCN3, VEGFB, CASS4, HAPSTR1, ANXA11, PGPEP1, KANK3, HSPB1, ATP2A1, MIR3132, METRN,
MOV10, IDI2-AS1, RN7SL624P, UPP1, MIR6773, RNU2-52P, LINC02547, MIR4505, LZTS2, VCL, LINC00857, MSC, C1RL-AS1, ZNF649-AS1, INCA1, CYP2S1, ELFN2, GFAP, KNTC1, RSRC2, SSPOP, IFIT3, ZNF577, RNU6ATAC2P, MIR4721,
RNU6-2, LINC01554, RNU4-39P, PAN3, SNHG5, BORCS6, TOB2, RFX5, IDI2, MCAM, A3GALT2, CNOT9, P4HB, TMEM259, MZF1, RNU6-501P, USP37, SNORA21, TNFRSF10B, C1RL, CLIP1, MYLK-AS2, PAN3-AS1, NELFB, ZBTB1,
ANXA5, MIR3917, KIF5A, KIF1C, PHOX2A, DKKL1, SEMA3B-AS1, MIR3148, ZC3H11A, PLEKHG6, SERTAD2, BRWD1, MIR326, GPR62, LINC02457, LTBP3, HTRA3, VIL1, SEMA3B, ZBED6, SMG7-AS1
